high-affinity potassium ion transmembrane transporter activity
Schizosaccharomyces pombe, Gene Ontology annotations

Enables the transfer of potassium ions from one side of a membrane to the other. In high-affinity transport the transporter is able to bind the solute even if it is only present at very low concentrations.

Identifier: GO:0140107
Parent terms: is a potassium ion transmembrane transporter activity
Aspect: molecular function
Evidence codes: IBA biological aspect of ancestor; IGI genetic interaction

Genes annotated directly (2):
- trk2 (plasma membrane potassium ion transmembrane transporter Trk2): enables, IGI with trk1 (part of potassium ion import across plasma membrane) PMID:10629185; IBA
- trk1 (plasma membrane potassium ion transmembrane transporter Trk1): enables, IGI with trk2 (part of potassium ion import across plasma membrane) PMID:10629185; IBA
